# Carvedilol Action Pathway

Organism: Mus musculus
Source: SMPDB, Enrichment Map gene sets
Note: members projected from human orthologs

Genes (41):
Abcc8, Abcc9, Adra1a, Adrb1, Atp1a1, Atp1a2, Atp1a3, Atp1b1, Atp1b2, Atp1b3, Atp2a2, Cacna1c, Cacna1g, Cacna1h, Cacna2d2, Cacnb1, Chrm2, Dlg1, Hcn4, Kcna5, Kcnd3, Kcne1, Kcne2, Kcnh2, Kcnj11,
Kcnj2, Kcnj3, Kcnj4, Kcnj5, Kcnj8, Kcnk1, Kcnq1, Prkaca, Prkar1a, Ryr2, Scn5a, Slc8a1, Snta1, Sntb1, Sntb2, Tpm2

Identifier: SMP0000367
